# wnt signaling related genes

Organism: Homo sapiens
Source: Enrichr library Enrichr Users Contributed Lists 2020
Set type: gene lists contributed by users
Resource: https://maayanlab.cloud/Enrichr

Genes (136):
- ABCC3 (ATP binding cassette subfamily C member 3)
- ABCG1 (ATP binding cassette subfamily G member 1)
- ADAMTS5 (ADAM metallopeptidase with thrombospondin type 1 motif 5)
- ADRA2C (adrenoceptor alpha 2C)
- AGPS (alkylglycerone phosphate synthase)
- ALDH3A1 (aldehyde dehydrogenase 3 family member A1)
- ARHGAP18 (Rho GTPase activating protein 18)
- ATAD3A (ATPase family AAA domain containing 3A)
- ATAD3B (ATPase family AAA domain containing 3B)
- ATAD3C (ATPase family AAA domain containing 3C)
- AVPI1 (arginine vasopressin induced 1)
- AXL (AXL receptor tyrosine kinase)
- BBS4 (Bardet-Biedl syndrome 4)
- BCAR3 (BCAR3 adaptor protein, NSP family member)
- BCL2L15 (BCL2 like 15)
- BLM (BLM RecQ like helicase)
- BMP2 (bone morphogenetic protein 2)
- BRCA1 (BRCA1 DNA repair associated)
- BTG1 (BTG anti-proliferation factor 1)
- CAT (catalase)
- CCDC85C (coiled-coil domain containing 85C)
- CD82 (CD82 molecule)
- CDK6 (cyclin dependent kinase 6)
- CDKN2AIP (CDKN2A interacting protein)
- CDKN2C (cyclin dependent kinase inhibitor 2C)
- CDYL2 (chromodomain Y like 2)
- CENPU (centromere protein U)
- CHKA (choline kinase alpha)
- CHPF (chondroitin polymerizing factor)
- CHST3 (carbohydrate sulfotransferase 3)
- CSGALNACT2 (chondroitin sulfate N-acetylgalactosaminyltransferase 2)
- CTTNBP2 (cortactin binding protein 2)
- DDB2 (damage specific DNA binding protein 2)
- DOCK5 (dedicator of cytokinesis 5)
- EAPP (E2F associated phosphoprotein)
- EGFL7 (EGF like domain multiple 7)
- EGFR (epidermal growth factor receptor)
- EGR1 (early growth response 1)
- ELL2 (elongation factor for RNA polymerase II 2)
- EML2 (EMAP like 2)
- ERRFI1 (ERBB receptor feedback inhibitor 1)
- ESYT2 (extended synaptotagmin 2)
- FAM222A (family with sequence similarity 222 member A)
- FBRSL1 (fibrosin like 1)
- FERMT1 (FERM domain containing kindlin 1)
- FKBP4 (FKBP prolyl isomerase 4)
- FLYWCH2 (FLYWCH family member 2)
- FOXL1 (forkhead box L1)
- FZD6 (frizzled class receptor 6)
- FZD9 (frizzled class receptor 9)
- GADD45B (growth arrest and DNA damage inducible beta)
- GALNT7 (polypeptide N-acetylgalactosaminyltransferase 7)
- GNB4 (G protein subunit beta 4)
- GRIN2D (glutamate ionotropic receptor NMDA type subunit 2D)
- GSTP1 (glutathione S-transferase pi 1)
- H6PD (hexose-6-phosphate dehydrogenase/glucose 1-dehydrogenase)
- HIRA (histone cell cycle regulator)
- ICE1 (interactor of little elongation complex ELL subunit 1)
- IFI35 (interferon induced protein 35)
- IL11 (interleukin 11)
- ITPRIP (inositol 1,4,5-trisphosphate receptor interacting protein)
- JADE1 (jade family PHD finger 1)
- JMY (junction mediating and regulatory protein, p53 cofactor)
- JOSD1 (Josephin domain containing 1)
- KAZALD1 (Kazal type serine peptidase inhibitor domain 1)
- KCTD20 (potassium channel tetramerization domain containing 20)
- KDM7A (lysine demethylase 7A)
- KIAA0513 (KIAA0513)
- KIF13A (kinesin family member 13A)
- KIF1C (kinesin family member 1C)
- MARCKSL1 (MARCKS like 1)
- MEST (mesoderm specific transcript)
- MFSD6 (major facilitator superfamily domain containing 6)
- MMP15 (matrix metallopeptidase 15)
- MOB3B (MOB kinase activator 3B)
- MRPL1 (mitochondrial ribosomal protein L1)
- NBR1 (NBR1 autophagy cargo receptor)
- NEMP2 (nuclear envelope integral membrane protein 2)
- NKD2 (NKD inhibitor of Wnt signaling pathway 2)
- NKX3-2 (NK3 homeobox 2)
- NR6A1 (nuclear receptor subfamily 6 group A member 1)
- NSMF (NMDA receptor synaptonuclear signaling and neuronal migration factor)
- OPHN1 (oligophrenin 1)
- P4HA3 (prolyl 4-hydroxylase subunit alpha 3)
- PDE7B (phosphodiesterase 7B)
- PDP1 (pyruvate dehydrogenase phosphatase catalytic subunit 1)
- PGM2L1 (phosphoglucomutase 2 like 1)
- PIM2 (Pim-2 proto-oncogene, serine/threonine kinase)
- PIWIL2 (piwi like RNA-mediated gene silencing 2)
- PLEK2 (pleckstrin 2)
- PMM1 (phosphomannomutase 1)
- POLD4 (DNA polymerase delta 4, accessory subunit)
- PPM1H (protein phosphatase, Mg2+/Mn2+ dependent 1H)
- PPP1R15A (protein phosphatase 1 regulatory subunit 15A)
- PPP1R36 (protein phosphatase 1 regulatory subunit 36)
- PTGS2 (prostaglandin-endoperoxide synthase 2)
- PTP4A1 (protein tyrosine phosphatase 4A1)
- PXDN (peroxidasin)
- RAB3A (RAB3A, member RAS oncogene family)
- RNF144B (ring finger protein 144B)
- RNF43 (ring finger protein 43)
- RRM2 (ribonucleotide reductase regulatory subunit M2)
- SEPSECS (Sep (O-phosphoserine) tRNA:Sec (selenocysteine) tRNA synthase)
- SERPINE1 (serpin family E member 1)
- SFR1 (SWI5 dependent homologous recombination repair protein 1)
- SH3BP5 (SH3 domain binding protein 5)
- SH3RF3 (SH3 domain containing ring finger 3)
- SLC1A1 (solute carrier family 1 member 1)
- SLC46A3 (solute carrier family 46 member 3)
- SLC6A17 (solute carrier family 6 member 17)
- SLC7A2 (solute carrier family 7 member 2)
- SLIT2 (slit guidance ligand 2)
- SMAD2 (SMAD family member 2)
- SMOX (spermine oxidase)
- SP5 (Sp5 transcription factor)
- SPATA17 (spermatogenesis associated 17)
- SPOPL (speckle type BTB/POZ protein like)
- SRBD1 (S1 RNA binding domain 1)
- STAT5B (signal transducer and activator of transcription 5B)
- STEAP3 (STEAP3 metalloreductase)
- STX1B (syntaxin 1B)
- SUPT3H (SPT3 homolog, SAGA and STAGA complex component)
- SYNE3 (spectrin repeat containing nuclear envelope family member 3)
- TCF19 (transcription factor 19)
- TENM3 (teneurin transmembrane protein 3)
- THBS3 (thrombospondin 3)
- TRIM16 (tripartite motif containing 16)
- TRIM16L (tripartite motif containing 16 like (pseudogene))
- TTC33 (tetratricopeptide repeat domain 33)
- TUSC2 (tumor suppressor 2, mitochondrial calcium regulator)
- UBE2O (ubiquitin conjugating enzyme E2 O)
- UNKL (unk like zinc finger)
- ZDHHC8 (zDHHC palmitoyltransferase 8)
- ZNF703 (zinc finger protein 703)
- ZNF804A (zinc finger protein 804A)
- ZNRF3 (zinc and ring finger 3)
